lethal congenital contracture syndrome 6
Homo sapiens, Rat Genome Database disease ontology annotations

A lethal congenital contracture syndrome characterized by multiple flexion and extension contractures resulting from lack of fetal movements, severe polyhydramnios, and absent stomach that has material basis in homozygous mutation in the ZBTB42 gene on chromosome 14q32.

Identifier: DOID:0061262
Synonyms: LCCS6; ZBTB42-related condition
Parent terms: is a lethal congenital contracture syndrome
Evidence codes: IAGP association of genotype and phenotype

Genes annotated directly (1):
- ZBTB42 (zinc finger and BTB domain containing 42): IAGP from OMIM; IAGP from ClinVar PMID:25741868
